Organism: Homo sapiens
Source: Enrichr library Jensen TISSUES
Set type: genes or proteins expressed in a tissue or cell type
Resource: http://tissues.jensenlab.org/

Genes (25):
SDF4, F5H8K0, MGAM, LXN, MEPE, SERINC3, SEH1L, BPIFA1, HSPA13, TCIRG1, HELQ, CALB1, SLCO1B3, OVAAL, C9orf152, MRM3, SPP1, FLVCR1, POLR2M, EDIL3, TRX-CAT1, SCNN1A, ESPL1, ASNS, HAPLN3

Set: Eggshell
